Platelet homeostasis
Rattus norvegicus, Reactome, Enrichment Map gene sets

Identifier: 10184365
Note: members projected from human orthologs

Genes (56):
Apob, Atp2a1, Atp2a2, Atp2a3, Atp2b1, Atp2b2, Atp2b3, Atp2b4, Calm3, Fgr, Irag1, Itpr1, Itpr2, Itpr3, Lrp8, Mapk14, Nos1, Nos2, Nos3, P2rx1, P2rx2, P2rx3, P2rx4, P2rx5, P2rx6,
P2rx7, Pafah2, Pde10a, Pde11a, Pde1a, Pde1b, Pde2a, Pde5a, Pde9a, Pecam1, Pla2g4a, Ppp2ca, Ppp2cb, Ppp2r1a, Ppp2r1b, Ppp2r5a, Ppp2r5b, Ppp2r5c, Ppp2r5d, Ppp2r5e, Prkg1, Prkg2, Ptgir, Ptpn11, Ptpn6,
Slc8a1, Slc8a2, Slc8a3, Sri, Trpc3, Trpc7
